phlorizin hydrolase activity
Rattus norvegicus, Gene Ontology annotations

Catalysis of the reaction: phlorizin + H2O = beta-D-glucose + phloretin.

Identifier: GO:0140749
Parent terms: is a hydrolase activity, hydrolyzing O-glycosyl compounds
Aspect: molecular function
Evidence codes: IDA direct assay; IEA electronic annotation; ISO sequence orthology

Genes annotated directly (1):
- Lct (lactase): enables, IDA PMID:4752949; IEA; ISO
